# EEF2K

Organism: Homo sapiens
Source: miEAA, NPInter mature

microRNAs (39):
hsa-miR-100-5p hsa-miR-1249-3p hsa-miR-142-3p hsa-miR-16-1-3p hsa-miR-185-3p hsa-miR-187-3p hsa-miR-1914-3p hsa-miR-193a-3p hsa-miR-193b-3p hsa-miR-196a-3p hsa-miR-196b-3p hsa-miR-2052 hsa-miR-2110 hsa-miR-219a-1-3p hsa-miR-298 hsa-miR-29a-5p hsa-miR-29b-1-5p hsa-miR-29b-2-5p hsa-miR-3154 hsa-miR-3187-3p hsa-miR-323a-3p hsa-miR-379-3p hsa-miR-411-3p hsa-miR-4253 hsa-miR-4271
hsa-miR-4306 hsa-miR-4308 hsa-miR-4458 hsa-miR-4500 hsa-miR-541-3p hsa-miR-548t-5p hsa-miR-5590-3p hsa-miR-574-3p hsa-miR-601 hsa-miR-649 hsa-miR-654-3p hsa-miR-877-3p hsa-miR-934 hsa-miR-98-5p
